Organism: Mus musculus
Source: Gene Ontology annotations
Aspect: molecular function
Evidence codes: IEA electronic annotation; ISO sequence orthology

Genes annotated directly (3):
- Actn2 (actinin alpha 2): enables, IEA; ISO
- Myoz1 (myozenin 1): enables, IEA; ISO
- Tcap (titin-cap): enables, IEA; ISO

GO term: FATZ binding
Binding to a member of the FATZ family of proteins, filamin-, actinin-, and telethonin-binding proteins of the Z-disc of striated muscle. FATZ proteins are located in the Z-disc of the sarcomere and are involved in a complex network of interactions with other Z-band components.
Identifier: GO:0051373
Synonyms: calsarcin 1 binding; calsarcin 2 binding; calsarcin 3 binding; calsarcin binding; FATZ 1 binding; FATZ 2 binding
Parent terms: is a cytoskeletal protein binding
